Organism: Homo sapiens
Source: Enrichr library Azimuth 2023
Set type: marker genes of a cell type
Resource: https://azimuth.hubmapconsortium.org/

Genes (9):
NAALADL2, PATJ, GATA3, COBLL1, PAX8, PAX2, BMPR1B, PKHD1, DCDC2

Set: Fetal Development-L2-Kidney-Ureteric Bud Cells
